Disease: psoriatic arthritis
Species: Mus musculus
Database: Alliance of Genome Resources disease annotations
Description: An arthritis that is characterized by joint inflammation that usually occurs in combination with psoriasis.
Identifier: DOID:9008
Synonyms: arthritic psoriasis; arthritis psoriatica; arthropathic psoriasis; Psoriasis Arthropathica; psoriatic arthropathy
Parent terms: is a autoimmune disease of skin and connective tissue; is a spondyloarthropathy; is a primary immunodeficiency disease; is a arthritis; is a psoriasis
Evidence codes: IEA electronic annotation

Associated genes (15):
- Mmp3 (matrix metallopeptidase 3): marker via orthology, IEA based on MMP3 (Hsa)
- Lta (lymphotoxin A): marker via orthology, IEA based on LTA (Hsa) | implicated via orthology, IEA based on LTA (Hsa)
- Tnf (tumor necrosis factor): implicated via orthology, IEA based on TNF (Hsa)
- Ccl4 (C-C motif chemokine ligand 4): marker via orthology, IEA based on CCL4 (Hsa)
- Mmp1b (matrix metallopeptidase 1b (interstitial collagenase)): marker via orthology, IEA based on MMP1 (Hsa)
- Stat3 (signal transducer and activator of transcription 3): implicated via orthology, IEA based on STAT3 (Hsa)
- Pecam1 (platelet/endothelial cell adhesion molecule 1): implicated via orthology, IEA based on PECAM1 (Hsa)
- Ptpn22 (protein tyrosine phosphatase, non-receptor type 22 (lymphoid)): implicated via orthology, IEA based on PTPN22 (Hsa)
- Cyp1a1 (cytochrome P450, family 1, subfamily a, polypeptide 1): implicated via orthology, IEA based on CYP1A1 (Hsa)
- Il13 (interleukin 13): implicated via orthology, IEA based on IL13 (Hsa)
- Mmp1a (matrix metallopeptidase 1a (interstitial collagenase)): marker via orthology, IEA based on MMP1 (Hsa)
- Irak1 (interleukin-1 receptor-associated kinase 1): implicated via orthology, IEA based on IRAK1 (Hsa)
- Stat4 (signal transducer and activator of transcription 4): implicated via orthology, IEA based on STAT4 (Hsa)
- Ccr2 (C-C motif chemokine receptor 2): implicated via orthology, IEA based on CCR2 (Hsa)
- Il17a (interleukin 17A): implicated via orthology, IEA based on IL17A (Hsa)
